# ZNF771 (zinc finger protein 771)

Organism: Homo sapiens
Source: ChEA3 tissue library, urinary
Content: genes co-expressed with the factor in samples of this tissue

Co-expressed genes (300):
PIN1 ANKRD54 PLD6 TRIM65 ALKBH4 SNRPD1 PUS1 RPUSD3 GRWD1 TBC1D10B PTCD1 UTP11 C1orf35 C19orf25 C19orf47 INTS11 UQCC3 RNPS1 ELAVL1 GTPBP3 SCNM1 SLC25A33 DNAJC7 CENPV DBF4B
ATAD3B SLC35B1 ASB6 ZNF764 NCAPH2 FAAP20 MRPL40 HARS1 TIPIN EXOSC2 SPC24 SLC25A19 DAZAP1 LRWD1 FEM1A ARHGEF39 COMMD4 ICAM4 FMC1 SAMD4B C12orf43 DDX51 TONSL PGAM5 SF3B3
INPP5E KLHL26 TRAPPC5 IBA57 MRPL48 NUBP2 ITGA2B PDCD6IPP2 KMT5C SUPV3L1 ORC6 RABL6 KIF18B CHRNA5 WDR62 STEEP1 RAD51C GINS4 ILKAP MRPS23 SSU72 UMPS SIVA1 GNG4 COG8
TXLNA KCNJ14 DPH1 PSPN NOM1 HDDC3 TIMM44 RADIL RUVBL1 EMC3-AS1 METTL2A DIABLO NKAP HSCB RBM23 PLCXD1 KLHDC4 ZNF497 PFAS DMC1 LYRM4 DPF1 TBXA2R DFFA TEDC1
MRPL4 TUBGCP4 AL353898.1 WRAP73 E2F2 GPN2 SRSF4 CACNA1A NUDT19 MARCHF9 CINP ESS2 METTL16 SERF1B RHBDD3 GMEB1 UTP6 DDX19A RPL7L1 C19orf44 POLR2D AP1M1 FAM216A ZNF444 WDR83
TMEM145 IRGQ TIMM29 AOC2 TRUB2 OR1AB1P FAM131A AURKB MPLKIP DOC2A PROSER3 REX1BD ADAT3 FGF22 RP13-198D9.4 IMMP1L GNB1L PSMD9 UFD1 COX6B2 CATSPERD GATD1 NOL9 BRCA1 RP5-859M6.1
AC074019.2 VPS4A THOC5 AUNIP STMND1 EPN1 FAM3A USE1 CNBD2 LIN7B TSEN54 TTLL10 DDX11 HOXC11 ACTMAP POLR3K ASGR1 EXOSC6 DUSP28 DPYSL5 DFFB IZUMO1 RP11-444E17.6 PRR3 ZNF620
TSLIG1 ZNHIT1 APBA3 PMPCA ZNF90P3 CLN6 NRDE2 ZKSCAN8P1 ST3GAL2 OPA3 VHLL ARHGDIG ELP6 ISG20L2 AC068044.1 SCAMP4 ARSK LA16C-431H6.6 METTL2B NSRP1 ING5 LINC02693 NT5C3B P2RX5-TAX1BP3 NKIRAS2
EPHA10 POMT2 SWSAP1 ZFR2 PKN1 TSLIG3C ZNF584 AC009967.3 ZNF346 GINS2 MTG2 RP11-597G23.1 ATPAF2 MSANTD1 AP006285.1 AP006285.2 ZGLP1 STKLD1 TRIM41 TRAPPC2 DNAAF8 PANO1 AMD1P4 LY6G5C XXBAC-BCX105G6.12
RPP14 PSPH RP11-1348G14.1 SNX15 DRG2 CEP19 DHRS7B ZC3H18 RP11-1072C15.1 C17orf75 ZNF271P CCDC163 SURF6 ABCB9 ZNF530 MIXL1 ZDHHC24 GRIN2C MORN3 CYP3A43 RP5-961K14.2 RP11-435I10.4 GMPPB NOTO AC083899.1
FRMPD3 PSTK CNOT10 AIRIM RPS6P20 AC092933.4 SCLY PIF1 NOA1 NT5DC3 TSPAN10 ARIH2 NFKBIB DTYMK NUP42 FAAP24 MRPS16 TMPRSS9 ZNF716 GATC MRPS17 CIAO3 FUT2BP WDR73 HMGB1P39
CHST12 PRPSAP1 CCDC157 KCNJ11 HSPB9 C1orf167 ORAI2 AC006509.7 TRIM73 KRT8P29 EID2B ZBTB8A RABEPK DMWD LY6G5B RP11-820K3.3 RP11-449H3.1 RP11-145A3.4 RP11-266I3.1 SLITRK5 CENPK NOC2L SYP TMEM108 RAD54L2
